Organism: Homo sapiens
Source: Harmonizome dataset HPO Gene-Disease Associations
Set type: phenotype
Association: gene-phenotype associations by mapping disease genes to disease phenotypes
Measurement: association by data aggregation

Genes (38):
- AICDA (activation induced cytidine deaminase)
- ALMS1 (ALMS1 centrosome and basal body associated protein)
- BLNK (B cell linker)
- CD79B (CD79b molecule)
- CFTR (CF transmembrane conductance regulator)
- CIITA (class II major histocompatibility complex transactivator)
- COL11A2 (collagen type XI alpha 2 chain)
- COL2A1 (collagen type II alpha 1 chain)
- COL6A1 (collagen type VI alpha 1 chain)
- COL6A2 (collagen type VI alpha 2 chain)
- COL6A3 (collagen type VI alpha 3 chain)
- CYBA (cytochrome b-245 alpha chain)
- CYBB (cytochrome b-245 beta chain)
- DDR2 (discoidin domain receptor tyrosine kinase 2)
- FCN3 (ficolin 3)
- FMO3 (flavin containing dimethylaniline monoxygenase 3)
- GNPTAB (N-acetylglucosamine-1-phosphate transferase subunits alpha and beta)
- ICOS (inducible T cell costimulator)
- IGHM (immunoglobulin heavy constant mu)
- IGLL1 (immunoglobulin lambda like polypeptide 1)
- NBN (nibrin)
- NCF1 (neutrophil cytosolic factor 1)
- NCF2 (neutrophil cytosolic factor 2)
- ODAD1 (outer dynein arm docking complex subunit 1)
- ORC6 (origin recognition complex subunit 6)
- PEPD (peptidase D)
- PLOD1 (procollagen-lysine,2-oxoglutarate 5-dioxygenase 1)
- PNP (purine nucleoside phosphorylase)
- RFX5 (regulatory factor X5)
- RFXANK (regulatory factor X associated ankyrin containing protein)
- RFXAP (regulatory factor X associated protein)
- TNFRSF11A (TNF receptor superfamily member 11a)
- TNFRSF13B (TNF receptor superfamily member 13B)
- TNFRSF13C (TNF receptor superfamily member 13C)
- UNG (uracil DNA glycosylase)
- USB1 (U6 snRNA biogenesis phosphodiesterase 1)
- WAS (WASP actin nucleation promoting factor)
- WDR19 (WD repeat domain 19)

Gene list: recurrent lower respiratory tract infections
An increased susceptibility to lower respiratory tract infections as manifested by a history of recurrent lower respiratory tract infections. (Human Phenotype Ontology, HP_0002783)
Link: http://compbio.charite.de/hpoweb/showterm?id=HP:0002783
